KRTAP7-1 (Homo sapiens): relations recorded in curated interaction databases

KRTAP7-1 interacts with ARID5A (IntAct/BioGRID) [PMID 32296183]; C11orf16 (BioGRID) [PMID 32296183]; C1orf94 (IntAct/BioGRID) [PMID 32296183]; CELF5 (IntAct/BioGRID) [PMID 32296183]; CREB5 (IntAct/BioGRID) [PMID 32296183]; CRYBA2 (IntAct/BioGRID) [PMID 32296183]; DTX2 (IntAct/BioGRID) [PMID 32296183]; FAM168A (IntAct/BioGRID) [PMID 32296183]; FOXH1 (IntAct/BioGRID) [PMID 32296183]; GATA2 (IntAct/BioGRID) [PMID 32296183]; GCM2 (IntAct/BioGRID) [PMID 32296183]; HGS (IntAct/BioGRID) [PMID 32296183]; HNRNPF (IntAct/BioGRID) [PMID 32296183]; MKRN3 (IntAct/BioGRID) [PMID 32296183]; MYOZ3 (IntAct/BioGRID) [PMID 32296183]; OTX1 (IntAct/BioGRID) [PMID 32296183]; PITX1 (IntAct/BioGRID) [PMID 32296183]; PITX2 (IntAct/BioGRID) [PMID 32296183]; PRR13 (IntAct/BioGRID) [PMID 32296183]; PSMB1 (IntAct/BioGRID) [PMID 32296183]; RANBP3 (BioGRID) [PMID 32296183]; RHOXF2 (IntAct/BioGRID) [PMID 32296183]; RNF38 (IntAct/BioGRID) [PMID 32296183]; ROR2 (IntAct/BioGRID) [PMID 32296183]; SHARPIN (IntAct/BioGRID) [PMID 32296183].
KRTAP7-1 interacts with SMARCC1 (IntAct/BioGRID) [PMID 32296183]; SNRPC (IntAct/BioGRID) [PMID 32296183]; SPAG8 (IntAct/BioGRID) [PMID 32296183]; TCF7L2 (IntAct/BioGRID) [PMID 32296183]; TEKT4 (IntAct/BioGRID) [PMID 32296183]; TFAP2D (IntAct/BioGRID) [PMID 32296183]; TLE5 (IntAct/BioGRID) [PMID 32296183]; TLX3 (IntAct/BioGRID) [PMID 32296183]; TOLLIP (IntAct/BioGRID) [PMID 32296183]; VPS37C (IntAct/BioGRID) [PMID 32296183]; YTHDF1 (IntAct/BioGRID) [PMID 32296183]; ZIC1 (IntAct/BioGRID) [PMID 32296183].